# positive regulation of inhibitory synapse assembly

Organism: Rattus norvegicus
Source: Gene Ontology annotations
Aspect: biological process
Evidence codes: IEA electronic annotation; ISO sequence orthology; ISS sequence or structural similarity

Any process that activates or increases the frequency, rate or extent of inhibitory synapse assembly.

Genes annotated directly (3):
- Sema4a (semaphorin 4A): involved in, IEA; ISO
- Clstn3 (calsyntenin 3): involved in, ISS; ISO
- Sema4d (semaphorin 4D): involved in, IEA; ISO

Identifier: GO:1905704
Synonyms: positive regulation of inhibitory synapse formation; up regulation of inhibitory synapse assembly; up regulation of inhibitory synapse formation; up-regulation of inhibitory synapse assembly; up-regulation of inhibitory synapse formation; upregulation of inhibitory synapse assembly
Parent terms: is a positive regulation of synapse assembly; is a regulation of inhibitory synapse assembly
Regulates: positively regulates inhibitory synapse assembly
